Organism: Homo sapiens
Source: Harmonizome dataset DISEASES Curated Gene-Disease Association Evidence Scores
Set type: disease
Association: gene-disease associations by integrating evidence from manual literature curation
Measurement: association by literature curation

Genes (147):
- AAAS (aladin WD repeat nucleoporin)
- ABCA12 (ATP binding cassette subfamily A member 12)
- ABCC6 (ATP binding cassette subfamily C member 6)
- ACAT1 (acetyl-CoA acetyltransferase 1)
- ACSL4 (acyl-CoA synthetase long chain family member 4)
- ADAR (adenosine deaminase RNA specific)
- ADGRV1 (adhesion G protein-coupled receptor V1)
- ALDH3A2 (aldehyde dehydrogenase 3 family member A2)
- ALMS1 (ALMS1 centrosome and basal body associated protein)
- ALOX12B (arachidonate 12-lipoxygenase, 12R type)
- ALOXE3 (arachidonate epidermal lipoxygenase 3)
- ANKS6 (ankyrin repeat and sterile alpha motif domain containing 6)
- AP3B1 (adaptor related protein complex 3 subunit beta 1)
- ARL6 (ARF like GTPase 6)
- ATM (ATM serine/threonine kinase)
- BBS1 (Bardet-Biedl syndrome 1)
- BBS10 (Bardet-Biedl syndrome 10)
- BBS12 (Bardet-Biedl syndrome 12)
- BBS2 (Bardet-Biedl syndrome 2)
- BBS4 (Bardet-Biedl syndrome 4)
- BBS5 (Bardet-Biedl syndrome 5)
- BBS7 (Bardet-Biedl syndrome 7)
- BBS9 (Bardet-Biedl syndrome 9)
- BCS1L (BCS1 ubiquinol-cytochrome c reductase complex chaperone)
- BLM (BLM RecQ like helicase)
- BLOC1S3 (biogenesis of lysosomal organelles complex 1 subunit 3)
- BLOC1S6 (biogenesis of lysosomal organelles complex 1 subunit 6)
- CCDC28B (coiled-coil domain containing 28B)
- CCDC39 (coiled-coil domain 39 molecular ruler complex subunit)
- CCDC40 (coiled-coil domain 40 molecular ruler complex subunit)
- CCNO (cyclin O)
- CDH23 (cadherin related 23)
- CEP164 (centrosomal protein 164)
- CEP290 (centrosomal protein 290)
- CEP83 (centrosomal protein 83)
- CFAP298 (cilia and flagella associated protein 298)
- CFTR (CF transmembrane conductance regulator)
- CLRN1 (clarin 1)
- COL4A3 (collagen type IV alpha 3 chain)
- COL4A4 (collagen type IV alpha 4 chain)
- COL4A5 (collagen type IV alpha 5 chain)
- CYP4F22 (cytochrome P450 family 4 subfamily F member 22)
- DDB2 (damage specific DNA binding protein 2)
- DNAAF1 (dynein axonemal assembly factor 1)
- DNAAF11 (dynein axonemal assembly factor 11)
- DNAAF19 (dynein axonemal assembly factor 19)
- DNAAF2 (dynein axonemal assembly factor 2)
- DNAAF3 (dynein axonemal assembly factor 3)
- DNAAF4 (dynein axonemal assembly factor 4)
- DNAAF5 (dynein axonemal assembly factor 5)
- DNAH11 (dynein axonemal heavy chain 11)
- DNAH5 (dynein axonemal heavy chain 5)
- DNAH8 (dynein axonemal heavy chain 8)
- DNAI1 (dynein axonemal intermediate chain 1)
- DNAI2 (dynein axonemal intermediate chain 2)
- DNAL1 (dynein axonemal light chain 1)
- DRC1 (dynein regulatory complex subunit 1)
- DRC2 (dynein regulatory complex subunit 2)
- DTNBP1 (dystrobrevin binding protein 1)
- ERCC2 (ERCC excision repair 2, TFIIH core complex helicase subunit)
- ERCC3 (ERCC excision repair 3, TFIIH core complex helicase subunit)
- ERCC4 (ERCC excision repair 4, endonuclease catalytic subunit)
- ERCC5 (ERCC excision repair 5, endonuclease)
- ERCC6 (ERCC excision repair 6, chromatin remodeling factor)
- ERCC8 (ERCC excision repair 8, CSA ubiquitin ligase complex subunit)
- ESCO2 (establishment of sister chromatid cohesion N-acetyltransferase 2)
- EVC (EvC ciliary complex subunit 1)
- EVC2 (EvC ciliary complex subunit 2)
- F2 (coagulation factor II, thrombin)
- FGA (fibrinogen alpha chain)
- FGB (fibrinogen beta chain)
- FGG (fibrinogen gamma chain)
- GLIS2 (GLIS family zinc finger 2)
- HBA1 (hemoglobin subunit alpha 1)
- HBA2 (hemoglobin subunit alpha 2)
- HBB (hemoglobin subunit beta)
- HPS1 (HPS1 biogenesis of lysosomal organelles complex 3 subunit 1)
- HPS3 (HPS3 biogenesis of lysosomal organelles complex 2 subunit 1)
- HPS4 (HPS4 biogenesis of lysosomal organelles complex 3 subunit 2)
- HPS5 (HPS5 biogenesis of lysosomal organelles complex 2 subunit 2)
- HPS6 (HPS6 biogenesis of lysosomal organelles complex 2 subunit 3)
- HYDIN (HYDIN axonemal central pair apparatus protein)
- IFIH1 (interferon induced with helicase C domain 1)
- IFT122 (intraflagellar transport 122)
- IFT27 (intraflagellar transport 27)
- IFT80 (intraflagellar transport 80)
- INVS (inversin)
- IQCB1 (IQ motif containing B1)
- KCNE5 (potassium voltage-gated channel subfamily E regulatory subunit 5)
- KIF7 (kinesin family member 7)
- LMNA (lamin A/C)
- LYST (lysosomal trafficking regulator)
- LZTFL1 (leucine zipper transcription factor like 1)
- MC1R (melanocortin 1 receptor)
- MKKS (MKKS centrosomal shuttling protein)
- MKS1 (MKS transition zone complex subunit 1)
- MYH9 (myosin heavy chain 9)
- MYO7A (myosin VIIA)
- NBN (nibrin)
- NEK8 (NIMA related kinase 8)
- NIPAL4 (NIPA like domain containing 4)
- NME8 (NME/NM23 family member 8)
- NPHP1 (nephrocystin 1)
- NPHP3 (nephrocystin 3)
- NPHP4 (nephrocystin 4)
- OCA2 (OCA2 melanosomal transmembrane protein)
- ODAD1 (outer dynein arm docking complex subunit 1)
- ODAD2 (outer dynein arm docking complex subunit 2)
- OFD1 (OFD1 centriole and centriolar satellite protein)
- PCDH15 (protocadherin related 15)
- POLH (DNA polymerase eta)
- POR (cytochrome p450 oxidoreductase)
- RECQL4 (RecQ like helicase 4)
- RNASEH2A (ribonuclease H2 subunit A)
- RNASEH2B (ribonuclease H2 subunit B)
- RNASEH2C (ribonuclease H2 subunit C)
- RPGR (retinitis pigmentosa GTPase regulator)
- RSPH1 (radial spoke head component 1)
- RSPH4A (radial spoke head component 4A)
- RSPH9 (radial spoke head component 9)
- SAMHD1 (SAM and HD domain containing deoxynucleoside triphosphate triphosphohydrolase 1)
- SDCCAG8 (SHH signaling and ciliogenesis regulator SDCCAG8)
- SLC45A2 (solute carrier family 45 member 2)
- SPAG1 (sperm associated antigen 1)
- SPINK5 (serine peptidase inhibitor Kazal type 5)
- TGM1 (transglutaminase 1)
- TMEM67 (transmembrane protein 67)
- TREX1 (three prime repair exonuclease 1)
- TRIM32 (tripartite motif containing 32)
- TTC21B (tetratricopeptide repeat domain 21B)
- TTC8 (tetratricopeptide repeat domain 8)
- TYR (tyrosinase)
- TYRP1 (tyrosinase related protein 1)
- UMOD (uromodulin)
- USH1C (USH1 protein network component harmonin)
- USH1G (USH1 protein network component sans)
- USH2A (usherin)
- WDPCP (WD repeat containing planar cell polarity effector)
- WDR19 (WD repeat domain 19)
- WDR35 (WD repeat domain 35)
- WRN (WRN RecQ like helicase)
- XPA (XPA, DNA damage recognition and repair factor)
- XPC (XPC complex subunit, DNA damage recognition and repair factor)
- XPNPEP3 (X-prolyl aminopeptidase 3)
- ZMYND10 (zinc finger MYND-type containing 10)
- ZNF169 (zinc finger protein 169)
- ZNF423 (zinc finger protein 423)

Set: autosomal recessive disease
An autosomal genetic disease that is characterized by the presence of two mutated copies of the gene, both of which must be present in order for the disease or trait to develop. (Human Disease Ontology, DOID_0050737)
